# hormone catabolic process

Organism: Rattus norvegicus
Source: Gene Ontology annotations
Aspect: biological process
Evidence codes: IBA biological aspect of ancestor; IDA direct assay; IEA electronic annotation; ISO sequence orthology; ISS sequence or structural similarity

The chemical reactions and pathways resulting in the breakdown of any hormone, naturally occurring substances secreted by specialized cells that affects the metabolism or behavior of other cells possessing functional receptors for the hormone.

Genes annotated directly (5):
- Ace (angiotensin I converting enzyme): involved in, ISS; ISO
- Cpa4 (carboxypeptidase A4): involved in, ISO
- Ece1 (endothelin converting enzyme 1): involved in, ISO
- Ide (insulin degrading enzyme): involved in, IDA PMID:15494400; IBA; IEA; ISO
- Mme (membrane metallo-endopeptidase): involved in, ISS; IEA; ISO

Further genes annotated to more specific terms (11):
Akr1c14 Akr1c3 Cyp19a1 Dio1 Dio2 Dio3 Hsd17b11 Spp1 Srd5a1 Sult1e1 Ugt1a7c

Identifier: GO:0042447
Synonyms: hormone breakdown; hormone catabolism; hormone degradation
Parent terms: is a catabolic process; is a hormone metabolic process
Child terms with annotated genes: androgen catabolic process (5); estrogen catabolic process (2); C21-steroid hormone catabolic process (1); calcitonin catabolic process (1); thyroid hormone catabolic process (3)
